SRPX2 (Homo sapiens): relations recorded in curated interaction databases

SRPX2 interacts with ADAMTS4 (HPRD) [PMID 18718938]; CTSB (HPRD) [PMID 18718938]; HGF (IntAct) [PMID 22242148]; PLAUR (HPRD) [PMID 18718938].